Organism: Sus scrofa
Source: Gene Ontology annotations
Aspect: biological process
Evidence codes: IEA electronic annotation

Genes annotated directly (1):
- SLC25A3 (solute carrier family 25 member 3): involved in, IEA

GO term: mitochondrial phosphate ion transmembrane transport
The process in which a phosphate ion is transported across a mitochondrial membrane, into or out of the mitochondrion.
Identifier: GO:1990547
Parent terms: is a phosphate ion transmembrane transport
